GO term: symbiont cell surface
Species: Gallus gallus
Database: Gene Ontology annotations
Description: The cell surface of a secondary, endosymbiont organism with which the first organism is interacting. The symbiont is defined as the smaller of the organisms involved in a symbiotic interaction.
Identifier: GO:0106139
Synonyms: endosymbiont cell surface
Parent terms: is a other organism part
Aspect: cellular component
Evidence codes: IEA electronic annotation

Genes annotated directly (3):
- C1QA (complement C1q A chain): is active in, IEA
- C1S (complement C1s): is active in, IEA
- MASP1 (mannan binding lectin serine peptidase 1): is active in, IEA
